Organism: Saccharomyces cerevisiae S288C
Source: Alliance of Genome Resources disease annotations
Evidence codes: IEA electronic annotation

Associated genes (4):
- CTA1 (catalase A): implicated via orthology, IEA based on CAT (Hsa)
- CTT1 (catalase T): implicated via orthology, IEA based on CAT (Hsa)
- MET12 (methylenetetrahydrofolate reductase (NAD(P)H) MET12): implicated via orthology, IEA based on MTHFR (Hsa)
- MET13 (methylenetetrahydrofolate reductase (NAD(P)H) MET13): implicated via orthology, IEA based on MTHFR (Hsa)

Further genes annotated to more specific terms (1):
APC2

Disease: angle-closure glaucoma
A glaucoma characterized by closure of the anterior chamber angle such that aqueous outflow is blocked and the intraocular pressure becomes inappropriately elevated leading to optic nerve damage and visual field loss. Angle-closure glaucoma has symptom progressive peripheral vision loss, decreased vision, and pain, redness, and headache in acute cases. Angle closure glaucoma can be caused by anatomically narrow angle, injury to the trabecular meshwork, and injuries to the anterior chamber, such as neovascularization and uveitis.
Identifier: DOID:13550
Synonyms: ACG - angle-closure glaucoma; angle closure glaucomas; closed-angle glaucoma; Narrow-Angle Glaucoma; Narrow-Angle Glaucomas; narrow cleft glaucoma
Parent terms: is a glaucoma
Child terms with annotated genes: primary angle-closure glaucoma (1)
